LEPROTL1
Homo sapiens, miEAA, miRTarBase mature

microRNAs (32):
hsa-miR-100-3p, hsa-miR-1255b-2-3p, hsa-miR-148b-3p, hsa-miR-149-5p, hsa-miR-15a-3p, hsa-miR-192-5p, hsa-miR-24-3p, hsa-miR-3180, hsa-miR-3180-3p, hsa-miR-3196, hsa-miR-3670, hsa-miR-375-3p, hsa-miR-383-3p, hsa-miR-4284, hsa-miR-4423-5p, hsa-miR-4453, hsa-miR-4508, hsa-miR-4538, hsa-miR-496, hsa-miR-5090, hsa-miR-520g-3p, hsa-miR-520h, hsa-miR-526b-5p, hsa-miR-578, hsa-miR-595,
hsa-miR-656-5p, hsa-miR-6727-5p, hsa-miR-6775-5p, hsa-miR-6816-5p, hsa-miR-6854-5p, hsa-miR-7977, hsa-miR-98-5p
